# LHX4 (LIM homeobox 4)

Organism: Homo sapiens
Source: ChEA3 tissue library, circulatory
Content: genes co-expressed with the factor in samples of this tissue

Co-expressed genes (300):
AC006116.20 CRYZP1 ALMS1 CFAP44 USH2A GDAP1L1 BX004987.1 FAM216B INMT-MINDY4 RAB11FIP1P1 CTD-2293H3.3 KB-1433G4.1 RP11-656G20.1 MTCO2P11 AP000857.2 LRRC77P AC007000.10 DSC1 SYNPR AL354822.1 CPLANE1 KMT2A MTND1P16 SYNE1 BMP2KL
HPSE2 ADAM20 BMP10 RCAN2 ECHDC2 CX3CR1 VPS13B GUCY2C RP11-342L8.2 NRIP2 BMS1P4 RP11-295P9.13 HJV AC074367.1 GREB1L IGHV3-66 UHRF2P1 GPR26 RP11-75A9.3 WASH5P RP11-256K9.1 MEMO1P3 RAB40A AC012078.2 BLTP1
MTND3P6 ROBO2 CH17-64J14.4 TSC1 HECTD4 HYDIN MTMR7 SNX18P3 APOBEC4 RP11-245G13.1 PDE6C HYDIN2 VPS13A AGAP5 APOB ZNF782 PEAK1 ARHGAP21 ANKRD20A8P CC2D2A CLOCK MEGF11 AHNAK ZNF559-ZNF177 XAF1
RANBP3L AP000705.8 ARHGEF9 GPR135 AC024560.3 MON2 AC069063.1 ANKRD26P4 CTC-325H20.7 TRANK1 RSU1P3 KIAA1614 RP11-588F10.1 OGT SGO1P1 ATG2B MLLT10 PPP1R12B DNM3 PTCD2 MTCYBP32 TNRC6A ESR1 MYL7 GAB1
GOLGA8N UTS2B TRIM66 FBXO32 ATRNL1 RP11-481H12.1 CCDC14 ECM2 CHD9 ZNF528 RP11-241F15.10 POF1B ZNF594 RP11-241F15.3 PCLO MDH1B UBE2V1P7 GPR52 RP11-95J11.1 TAS2R62P TAS2R13 WDFY3 ZNF577 SLC25A27 MYO1H
CLDN20 BLZF2P VN1R1 TJP1 P2RY13 DSPP ANKRD6 ZNF780B OFD1P9Y PCNX4 USP46 CLASP1 BMS1P2 CYP4F12 POLR1HASP POGZ ENO1P3 ZFP28 ANKRD20A3P ADCY10P1 DST FANCC MYH11 C1orf105 KLF12
ZXDC SLC6A1 PPP2R3A LASP1NB AHSA2P HEMK2 ZZEF1 USP45 ANTXR1 RASAL2 NPHP3 NBPF1 TRDMT1 ZNF280D ZNF33BP1 KLC1 RABGAP1L NEB SLC6A20 COLQ PDZK1 AC097374.2 RGPD6 PPIP5K2 UBN2
GOLGA8J MED13L RP13-210D15.8 RP11-504P24.3 RP11-472F14.4 ZNF334 DPY19L2 AC069063.2 OGN NHS DLG2 DMD RBM33 RP3-520B18.1 DNAAF9 MTND1P32 RNF169 ZNF885P ZC3H14 SIMC1 LYG2 FBXL2 C1QTNF7 SPEF2 ATF7IP
CECR7 IFIT1B PAQR5 HIVEP1 RNPC3 KCNMB2 STARD9 KALRN CHRM2 SF3B1 AMT CAPN3 TBX5 PLXDC2 DMTF1 GABBR1 HACD4 TAS2R15P RP11-71C5.2 RP11-748L13.7 ZNF605 NBEAL1 DSTNP1 RP11-22B10.3 DPY19L2P1
SYNPO2L STK33 ZNF670-ZNF695 RP11-641C17.4 FAM181B BMS1P1 ZNF621 SHC4 TRAV32 MRPS31P5 HUWE1 RPL5P13 MTCO3P35 ZNF514 TRPM7 LRCH3 BAZ2B PARP6 FAM185A ZNF236 AP000347.2 DDX18P1 ITGA1 DICER1 ERVW-1
RPL31P20 HEATR4 ZNF767P KMT2C RP11-2A1.1 SHPRH CLHC1 RP11-108N13.1 SP1 MARK3 ZNF91 GRIA1 MAK BEST3 OR52T1P KIF13A CTC-493P15.2 RP11-311B14.1 DZIP3 SPG11 RBP2 ZNF83 SPTBN1 ZNF84 PLAGL1
ZNF776 MTND2P2 NR2C2 TRAV31 ZSCAN29 BCAS3 NKD1 MKX PTPN21 SLC13A4 CFLAR MARF1 PDE5A NFX1 DDX17 CCDC160 ZMYM6 TRAV8-1 HTR4 TNKS DPY19L2P2 CHD6 ANKRD36C KANSL1L MTCO3P11
